# early endosome

Organism: Danio rerio
Source: Gene Ontology annotations
Aspect: cellular component
Evidence codes: IBA biological aspect of ancestor; IDA direct assay; IEA electronic annotation; ISS sequence or structural similarity

A membrane-bounded organelle that receives incoming material from primary endocytic vesicles that have been generated by clathrin-dependent and clathrin-independent endocytosis; vesicles fuse with the early endosome to deliver cargo for sorting into recycling or degradation pathways.

Genes annotated directly (6):
- washc1 (WASH complex subunit 1): is active in, IBA | located in, IEA; ISS
- als2a (alsin Rho guanine nucleotide exchange factor ALS2 a): located in, ISS
- snx30 (sorting nexin family member 30): is active in, ISS; IBA
- mmgt1 (membrane magnesium transporter 1): located in, ISS
- appl1 (adaptor protein, phosphotyrosine interacting with PH domain and leucine zipper 1): located in, IDA PMID:18455989; IEA
- ek1 (eph-like kinase 1): located in, ISS

Genes annotated directly: located in, ISS; IEA (8):
vipas39 epha4a tgfbrap1 myo1d vps26a tollip rasef2 gatd1

Genes annotated directly: is active in, IBA (20):
mgrn1b, cln6a, atp6v0d1, parm1, ptpn1, tmem108, mgrn1a, f8a, ehd2a, rubcn, eea1, neurl1b, otomp, plekhf2, si:dkey-19b23.8, rab11fip5a, rab11fip5b, ldlra, ehd3, rps6kc1

Genes annotated directly: located in, IEA (25):
washc5, tbck, vps33a, dbnlb, rab31, snx6, kdr, atp11c, tlr4al, tlr4ba, zfyve16, tlr4bb, vps35, pacsin2, epha4l, atp11b, rabep1, snx1a, rnf11b, atp11a, sh3gl2b, rabep2, sh3gl3a, si:dkey-28n18.9, gper1

Genes annotated directly: is active in, IBA | located in, ISS; IEA (4):
- entr1 (endosome associated trafficking regulator 1)
- snx17 (sorting nexin 17)
- ppp1r21 (protein phosphatase 1, regulatory subunit 21)
- inpp5f (inositol polyphosphate-5-phosphatase F)

Genes annotated directly: is active in, IBA | located in, IEA (4):
- meltf (melanotransferrin)
- tfa (transferrin-a)
- snx27a (sorting nexin 27a)
- snx7 (sorting nexin 7)

Further genes annotated to more specific terms (65):
abcb6a, abcb6b, abcc4, arl8ba, arl8bb, atp13a3, cftr, clcn3, clvs2, dagla, dop1b, ephb1, gga1, gga3a, gga3b, gripap1, hgs, inpp4aa, inpp4ab, inpp5b, kif16ba, lamp5, ldlrad4a, ldlrad4b, litaf,
mapkap1, marchf1, marchf8, mtmr2, napepld, ocrl, pi4k2b, pikfyve, pld3, plpp2a, rab14l, rab4a, rab4b, rab5aa, sh3gl1a, sh3gl1b, slc15a4, slc31a1, slc39a14, snx13, snx16, snx20, snx8a, snx8b, sorcs2,
sorl1, stam2, stx12, stx12l, stx7l, tmem163a, tmem163b, tpcn1, vps41, washc2c, wdr81, wdr91, zfyve28, zfyve9a, zfyve9b

Identifier: GO:0005769
Parent terms: is a endosome
Child terms with annotated genes: early endosome membrane (73); postsynaptic early endosome (1)
